# protein geranylgeranyltransferase activity

Organism: Arabidopsis thaliana
Source: Gene Ontology annotations
Aspect: molecular function
Evidence codes: EXP inferred from experiment; IEA electronic annotation; ISS sequence or structural similarity

Catalysis of the covalent addition of a geranylgeranyl (20-carbon isoprenoid) group via thioether linkages to a cysteine residue at or near the C terminus of a protein.

Genes annotated directly (6):
- FTA (farnesyltransferase A): enables, ISS; IEA
- PGGT-I (Prenyltransferase family protein): enables, IEA
- RGTA1 (RAB geranylgeranyl transferase alpha subunit 1): enables, EXP PMID:26589801; IEA
- RGTA2 (RAB geranylgeranyl transferase alpha subunit 2): enables, ISS; IEA
- RGTB1 (RAB geranylgeranyl transferase beta subunit 1): enables, EXP PMID:26589801; IEA
- RGTB2 (RAB geranylgeranyl transferase beta subunit 2): enables, EXP PMID:26589801; IEA

Further genes annotated to more specific terms (2):
- REP (Rab escort protein)
- AT1G10095 (Protein prenylyltransferase superfamily protein)

Identifier: GO:0004661
Synonyms: protein-cysteine geranylgeranyltransferase activity
Parent terms: is a protein prenyltransferase activity
Child terms with annotated genes: CAAX-protein geranylgeranyltransferase activity (3); Rab geranylgeranyltransferase activity (5)
